Organism: Rattus norvegicus
Source: Rat Genome Database disease ontology annotations
Evidence codes: ISO sequence orthology; ISS sequence or structural similarity

Genes annotated directly (2):
- Tanc2 (tetratricopeptide repeat, ankyrin repeat and coiled-coil containing 2): ISO from ClinVar PMID:25741868
- Cpt1a: ISO from CTD; ISO from OMIM; ISO from ClinVar PMID:11350182; 1 more

Disease: carnitine palmitoyltransferase I deficiency
A lipid metabolism disorder that is characterized by impaired mitochondrial oxidation of long chain fatty acids in the liver and kidneys resulting in episodes of illness- or fasting-induced hypoketotic hypoglycemia, and has material basis in autosomal recessive inheritance of homozygous or compound heterozygous mutation in the carnitine palmitoyltransferase 1A gene (CPT1A) on chromosome 11q13.
Identifier: DOID:0090129
Synonyms: carnitine palmitoyl transferase 1A deficiency; carnitine palmitoyl transferase 1 deficiency; carnitine palmitoyltransferase 1 deficiency; Carnitine Palmitoyltransferase IA Deficiency; carnitine palmitoyl transferase IA deficiency; CARNITINE PALMITOYLTRANSFERASE TYPE I DEFICIENCY
Parent terms: is a lipid metabolism disorder; is a hypoglycemia
